Organism: Homo sapiens
Source: Enrichr library DepMap CRISPR GeneDependency CellLines 2023
Set type: genes whose CRISPR knockout reduces the fitness of a cancer cell line
Resource: https://depmap.org/

Genes (527):
AAAS, AAMDC, AARS2, ABHD11, ABHD17A, ADRM1, ADSS2, AGAP2, AHCYL1, AKIRIN1, ALAS1, ALDH18A1, ANKRD39, ANKRD65, APC, APH1B, ARF1, ARID1A, ASF1B, ASPM, ATF5, ATF7, ATIC, ATMIN, ATN1,
ATP1B3, ATP23, ATP5IF1, ATP5MC1, ATP5ME, ATP5MG, ATP6V0E1, AUP1, AURKAIP1, BARD1, BBLN, BCAP31, BLNK, BORCS8, BRCA2, BRCC3, BRIP1, BRK1, BRMS1, BTK, C16orf86, C17orf58, C1QBP, C1QTNF4, C2CD4D,
C8orf33, CAD, CASC3, CBFB, CBLL1, CCDC12, CCDC137, CCDC22, CCDC74B, CCDC85B, CCDC87, CCDC88B, CD276, CD74, CD79B, CDC50A, CDCA3, CDK5, CEND1, CENPX, CEP97, CERS2, CHKA, CHRNG, CHTOP,
CITED4, CLCC1, CNBP, CNFN, CNNM2, CNOT11, CNOT9, COA3, COA5, COASY, COG6, COIL, COMMD2, COMMD3, COMMD8, COQ2, COQ5, CORO6, COX11, COX19, COX6B1, COX6C, CPNE2, CPOX, CREG1,
CRYGD, CSKMT, CTDNEP1, CUL2, CYC1, CYP27B1, CYS1, DDI2, DEF8, DEPDC5, DERL1, DNAJA1, DNAJB1, DNAJB11, DOLK, DPM2, DROSHA, EBF1, EEF1AKMT3, EFR3A, EGR4, EHMT2, EIF3L, ELL3, ELOA,
ELOF1, EMC4, EMC6, ENO1, EP300, EPN3, EPOP, EPSTI1, ERAL1, ERN2, FAAP100, FAAP20, FADD, FAHD2A, FAM229A, FAM50A, FANCA, FANCD2, FANCL, FANCM, FBLIM1, FBXL5, FBXO11, FCHO1, FCHSD2,
FDX1, FIS1, FKBP1A, FLOT1, FOXH1, FOXK1, FPGS, FRG2C, FSCN2, GADD45GIP1, GAMT, GCLM, GCSH, GDF1, GLI4, GLRX5, GNAQ, GOLGA6B, GPR137, GPS2, H1-2, H2AC7, H2AC8, H2BC18, H2BC3,
H3C1, H4C1, H4C16, H4C5, HAP1, HAPLN2, HAPLN4, HBS1L, HECTD3, HES6, HEXIM1, HHEX, HJV, HNRNPA0, HNRNPA1, HNRNPD, HOXC10, HSBP1, HSD17B10, HSF1, HSP90AA1, HUS1, IFNLR1, IGLON5, IKBKB,
IKZF1, IKZF3, IL9R, IMPDH2, INHBE, INS, IPPK, IRF4, ISOC2, IWS1, JAG2, JPH4, JUND, KAT2A, KCNJ9, KCTD2, KIAA1143, KIAA1328, KIF14, KMT2E, KPNA2, KRTAP17-1, KRTAP5-1, L1CAM, LAGE3,
LAMTOR4, LASP1, LCN6, LCN8, LENG8, LGALS3BP, LIAS, LIG1, LIMD2, LMF2, LMTK1, LRP8, LRRC75B, LTAP1, LURAP1, MAFF, MANF, MARCHF6, MARCHF9, MATN1, MBD2, MBLAC1, MBNL1, MBTD1, MED10,
MED19, MED23, MED7, MEMO1, MESD, METTL1, MICALL1, MICOS10, MICOS13, MIOS, MIPEP, MLX, MPZL1, MRPL12, MRPL14, MRPL16, MRPL18, MRPL19, MRPL20, MRPL24, MRPL28, MRPL3, MRPL44, MRPL46, MRPL58,
MRPL9, MRPS18C, MRPS25, MRPS26, MRPS28, MRPS30, MRPS31, MRPS7, MSL1, MT1X, MUS81, MYB, MYBL2, MYG1, MYLK2, MZF1, MZT2A, NAA30, NABP2, NACA2, NAGPA, NAMPT, NAPRT, NASP, NDE1,
NDUFA13, NDUFS2, NDUFS3, NFKB1, NFKB2, NGLY1, NIPSNAP1, NME2, NPB, NSMCE4A, NUTM2A, NXT1, OGA, OLFML3, ORC2, OST4, P2RX3, P2RY6, P3H1, PAGR1, PALB2, PAPOLA, PARL, PCGF2, PCNX3,
PCOLCE, PDCD10, PDCD5, PDCD6, PDCD6IP, PDGFRB, PDSS1, PEF1, PFAS, PGBD2, PILRA, PLEKHM1, PMM2, PNKP, POLR1G, PPA2, PPCDC, PPP1R1A, PPP5C, PRCC, PRDX2, PRDX6, PRKRIP1, PROCA1, PRPF39,
PRR12, PRRC2A, PSMD9, PSMF1, PSMG1, PSTK, PTTG1, PUS1, PYM1, QRSL1, RAB21, RAB3A, RAB5IF, RAB6A, RAB7A, RAC3, RANBP1, RASGRP2, RBM15, RBM23, RBSN, RCC1L, RCOR1, RDM1, RELB,
RERE, REST, REXO2, RFK, RGP1, RHBDF1, RHOA, RING1, RMI2, RNASEH2A, RNASEH2C, RNF138, RNF168, RNF181, RNF41, RNF7, RNPEP, RPE65, RPL41, RPP25L, RRP36, RUNX3, SCAF1, SCNM1, SCRT1,
SCYL1, SDHAF1, SDHB, SEPHS2, SEPSECS, SERINC4, SETD2, SETDB1, SH3BP5L, SH3GL1, SHC1, SIGMAR1, SKIC2, SKIC3, SLC25A1, SLC25A38, SLC25A5, SLC2A6, SLC30A9, SLC31A1, SLC35B2, SLC3A2, SLC6A8, SLC7A5, SLX9,
SMAD7, SMARCA4, SMARCD1, SMARCD2, SMG8, SMIM1, SMPD4, SNAP29, SPI1, SPMAP1, SPMIP6, SRM, SRRD, SRRM2, STAM2, STARD7, STH, STK11, STX4, SUPT20H, SUPT7L, SUZ12, TADA1, TADA2A, TADA2B,
TADA3, TAF1D, TAF5L, TAF6L, TBL1XR1, TCERG1, TEDC2, TGFBRAP1, TGOLN2, THOC6, THRAP3, TIMM8A, TIPRL, TKT, TLCD1, TMEM127, TMEM205, TMEM230, TMEM240, TMEM41B, TMEM97, TMSB10, TOR1AIP2, TOR2A, TPBGL,
TRAPPC14, TRIM28, TRIM61, TRIR, TRMT10C, TRNAU1AP, TSC2, TSEN34, TSFM, TSLIG3C, TSPAN31, TUBE1, TUBG2, UBE2S, UMPS, UNC119, UQCC3, UQCR11, UQCRQ, USE1, USP18, VEGFB, VPS36, VPS52, VPS53,
VPS54, VPS8, VTA1, WAC, WARS2, WASHC3, WASHC4, WASHC5, WDR83OS, XYLT2, YOD1, YWHAG, ZBTB39, ZBTB45, ZC3H13, ZEB2, ZFC3H1, ZMYND8, ZNF143, ZNF217, ZNF24, ZNF385A, ZNF417, ZNF460, ZNF593,
ZNF658, ZNF771

Gene set: MAVER-1
